Organism: Homo sapiens
Source: miEAA, miRPathDB GO Molecular function mature

microRNAs (1):
hsa-miR-34b-3p

microRNA set: sphingolipid transporter activity
